Organism: Homo sapiens
Source: miEAA, NPInter mature

microRNAs (42):
hsa-miR-101-3p, hsa-miR-10b-3p, hsa-miR-1261, hsa-miR-1305, hsa-miR-132-3p, hsa-miR-144-3p, hsa-miR-15b-3p, hsa-miR-16-1-3p, hsa-miR-16-2-3p, hsa-miR-187-3p, hsa-miR-18a-3p, hsa-miR-18b-3p, hsa-miR-194-5p, hsa-miR-195-3p, hsa-miR-212-3p, hsa-miR-218-1-3p, hsa-miR-22-3p, hsa-miR-221-3p, hsa-miR-3148, hsa-miR-338-3p, hsa-miR-372-3p, hsa-miR-373-3p, hsa-miR-376a-5p, hsa-miR-379-3p, hsa-miR-380-3p,
hsa-miR-411-3p, hsa-miR-421, hsa-miR-4272, hsa-miR-505-3p, hsa-miR-509-3p, hsa-miR-513c-5p, hsa-miR-514b-3p, hsa-miR-517b-3p, hsa-miR-520g-3p, hsa-miR-520h, hsa-miR-551b-3p, hsa-miR-569, hsa-miR-607, hsa-miR-615-3p, hsa-miR-764, hsa-miR-873-5p, hsa-miR-935

microRNA set: SEPHS1
